# serine transport

Organism: Homo sapiens
Source: Harmonizome dataset GO Biological Process Annotations 2023
Set type: biological process
Association: gene-biological process associations from curated gene annotations
Measurement: association by literature curation

The directed movement of L-serine, 2-amino-3-hydroxypropanoic acid, into, out of or within a cell, or between cells, by means of some agent such as a transporter or pore. (Gene Ontology, GO_0032329)

Genes (7):
- SFXN1 (sideroflexin 1)
- SLC7A10 (solute carrier family 7 member 10)
- SFXN2 (sideroflexin 2)
- SLC38A5 (solute carrier family 38 member 5)
- SLC38A2 (solute carrier family 38 member 2)
- SFXN3 (sideroflexin 3)
- SLC1A4 (solute carrier family 1 member 4)

Link: http://amigo.geneontology.org/amigo/term/GO_0032329
